Organism: Homo sapiens
Source: Harmonizome dataset Pathway Commons Protein-Protein Interactions
Set type: interacting protein
Association: protein-protein associations from low-throughput or high-throughput protein-protein interaction data
Measurement: association by data aggregation

Genes (1):
- PPAT (phosphoribosyl pyrophosphate amidotransferase)

Gene list: SLC35D2
solute carrier family 35 (UDP-GlcNAc/UDP-glucose transporter), member D2. Nucleotide sugars, which are synthesized in the cytosol or the nucleus, are high-energy donor substrates for glycosyltransferases located in the lumen of the endoplasmic reticulum and Golgi apparatus. Translocation of nucleotide sugars from the cytosol into the lumen compartment is mediated by specific nucleotide sugar transporters, such as SLC35D2 (Suda et al., 2004 [PubMed 15082721]).[supplied by OMIM, Mar 2008] (NCBI Entrez Gene Database, 11046)
Link: http://www.ncbi.nlm.nih.gov/gene/11046
